ubiquitin-ubiquitin ligase activity
Candidozyma auris, Gene Ontology annotations

Isoenergetic transfer of ubiquitin from one protein to an existing ubiquitin chain via the reaction X-ubiquitin + Y-ubiquitin = Y-ubiquitin-ubiquitin + X, where both the X-ubiquitin and Y-ubiquitin-ubiquitin linkages are thioester bonds between the C-terminal glycine of ubiquitin and a sulfhydryl side group of a cysteine residue.

Identifier: GO:0034450
Synonyms: E4
Parent terms: is a ubiquitin protein ligase activity
Aspect: molecular function
Evidence codes: IEA electronic annotation

Genes annotated directly (1):
- CJI97_001821: enables, IEA
